Organism: Caenorhabditis elegans
Source: WormEnrichr library Anatomic Associations WormBase 2018
Set type: genes associated with an anatomical structure

Genes (20):
ref-2, pak-1, lin-44, mab-9, sem-4, hst-3.1, mig-5, sox-2, egl-26, inx-5, lin-29, pnc-1, peb-1, lin-17, egl-5, nhr-67, dmd-3, egl-20, mom-2, dpy-23

Gene list: B cell(WBbt:0003825)
